HAPTOGLOBIN-HEMOGLOBIN COMPLEX
Homo sapiens, Enrichr library COMPARTMENTS Curated 2025

Set type: proteins located in a subcellular compartment
Resource: https://compartments.jensenlab.org/Search

Genes (11):
DLC1, HBA1, HBA2, HBB, HBD, HBE1, HBG1, HBG2, HBQ1, HBZ, LRP5
